Kinase: ABL1 (ABL proto-oncogene 1, non-receptor tyrosine kinase)
Species: Homo sapiens
Database: KEA3, mentha library
Content: binding partners from mentha

Interacting proteins (326):
ABI1, ABI2, ABL1, ABL2, ABR, ACAP1, ACTA1, ADAM15, AHSG, AIRE, AKAP6, ANKRA2, AP2A1, AP2B1, AP2M1, APOL5, APP, AR, ARHGAP17, ARHGEF11, ASAP1, ASB16, ATM, ATR, BAG1,
BAZ2A, BCAR1, BCL2L1, BCR, BMP2K, BMP8B, BRCA1, BRCA2, BRPF3, C6, CABLES2, CASP9, CAST, CAT, CBL, CBLB, CCKBR, CCND2, CD2AP, CDC27, CDK1, CDKL5, CDKN1A, CDON, CELSR3,
CENPA, CEP43, CHRD, CKAP4, CKAP5, CNTFR, CNTNAP1, CREB1, CRK, CRKL, CSMD2, CTNNB1, CUL7, CYP4F2, DDB1, DDX41, DDX5, DENND2B, DKKL1, DLGAP1, DLGAP2, DLGAP3, DLGAP4, DLX4, DNASE1L2,
DNM1, DNM2, DNM3, DOCK3, DOK1, DOK2, DRG1, DUSP15, EEF1G, EFNA5, EFS, EGFR, EIF2A, EP300, EPB41L3, EPHA3, EPHB2, EPS15, ERBB2, ERBB3, ERBB4, EVL, EWSR1, F2RL2, FAM110A,
FLNA, FLNC, FOS, FOXF2, FUS, FYB1, FYN, G3BP2, GAB3, GABBR1, GAD1, GJA8, GNS, GPR45, GPX1, GRAP2, GRB10, GRB2, GRIP2, GSTZ1, GSX2, GTF2F1, GTF2IRD1, GTF3A, HCK,
HCN2, HCN4, HEXA, HIPK2, HNRNPM, HNRNPR, HOXC8, HSP90AA1, HSP90AB1, HSPA4, HSPA8, HSPD1, HSPE1, HUWE1, ILF3, INPPL1, ITGB2, JAK1, JUN, KIFC2, KIT, KMT2B, KRT31, LARS1, LATS2,
LIG3, LRBA, LRP2, LRRC59, LRRK1, LRRK2, LTBP2, MAP4K1, MAPT, MAVS, MBP, MDM2, MDM4, MED14, MED25, MEPE, MIA2, MICAL1, MKI67, MSH4, MSH5, MTOR, MUC1, NARS1, NBEA,
NCK1, NCKAP5, NCKIPSD, NCOA3, NEDD4, NEDD4L, NEDD9, NEK8, NELFB, NFASC, NFKBIA, NFS1, NKX2-1, NOTCH3, NPVF, NTRK1, NXPH3, OGN, ORC1, OSBPL5, P2RX7, PAG1, PAK2, PAK4, PARK7,
PARP1, PAX3, PCDHA7, PCNA, PDE4D, PDIA2, PFDN4, PIK3R1, PIK3R2, PKD1, PKM, PLCG1, POLD1, PPP3CA, PRDX1, PRICKLE3, PRKCD, PRKCZ, PRKDC, PRKN, PRX, PSMA4, PSMA7, PSMD4, PSTPIP1,
PTBP3, PTGES3, PTPN1, PTPN4, PTPN6, RAD51, RAD9A, RAN, RAPGEF1, RASA1, RB1, REPS1, RFX1, RGS20, RIMS1, RIN1, RIN3, RPL37, RPLP1, RPP38, RPS21, RTF2, RTL8C, RTN4, RYBP,
SCARF2, SELENON, SEMA7A, SF1, SF3B4, SFN, SH3BP1, SH3KBP1, SHANK3, SHB, SHC1, SHD, SHE, SLC22A3, SLC24A1, SLC9A2, SNCA, SNX12, SNX17, SNX3, SNX8, SOCS1, SOCS3, SORBS1, SORBS2,
SORBS3, SOS1, SOS2, SP1, SPAG9, SPRR2A, SPTA1, SPTAN1, SRC, SRPK2, STK4, STON2, STUB1, SUB1, SUV39H2, SYNJ2, TERF1, TGOLN2, TLN2, TMEM74B, TMPO, TOP1, TOPBP1, TP53, TP73,
TRIM39, TSKS, TUB, TULP4, UBASH3B, UBC, UHMK1, USP7, VAV1, VPREB1, VPS13A, WASF1, WNK2, WRNIP1, XPO1, XRCC6, YAP1, YTHDC1, YWHAB, YWHAE, YWHAG, YWHAH, YWHAQ, YWHAZ, ZAP70,
ZDHHC16
